Set: spliceosomal snRNP complex (GO:0097525)
Species: Caenorhabditis elegans
Database: WormEnrichr library Coexpression Predicted GO Cellular Component 2018
Set type: genes predicted for the term from their co-expression with genes already linked to it

Genes (98):
snrp-3 glb-26 T01C3.2 pola-1 chaf-1 baf-1 csc-1 snr-4 apc-11 cyb-1 kbp-4 cyn-11 dnj-23 smo-1 ska-1 rpb-10 taf-10 rnp-2 rnp-3 mdf-2 pmlr-1 rfc-2 ung-1 eelo-1 mog-3
lin-54 snr-5 rsp-2 tipn-1 rfc-3 lin-37 snr-6 elof-1 snr-1 bub-3 dnj-30 kbp-2 rbx-1 T19H12.2 dss-1 cir-1 rbm-22 spcs-2 T07F10.3 snfc-5 orc-2 rpb-8 brc-1 elb-1 cks-1
cpf-2 snr-3 eme-1 pcn-1 cdl-1 hpl-2 rsp-6 rpb-6 tass-1 arv-1 dscc-1 bud-31 mis-12 rpb-12 crn-1 mog-2 snr-2 htz-1 snu-13 lido-9 bir-1 sex-1 sftb-6 sas-6 hrpa-1
lin-53 his-72 lin-65 ran-1 rsp-4 lsm-4 mdt-18 top-1 knl-3 dpy-30 Y48A6B.3 repo-1 rpb-7 kin-10 hsb-1 dib-1 set-1 hel-1 rpb-11 lsm-1 rnp-7 fndc-1 mrg-1
